Organism: Homo sapiens
Source: ChEA3 tissue library, circulatory
Content: genes co-expressed with the factor in samples of this tissue

Co-expressed genes (300):
ARID3B, SLC68A1, EMC3-AS1, POLR1C, ING3, PRR19, WHAMM, PMAIP1, SLC7A6OS, MYT1L, TMEM145, DNAH3, DNAAF1, DYDC1, FAM161B, CDH12, FRG2, KCTD19, BCL2L15, AL354828.2, SMIM31, DAND5, RAMAC, SFSWAP, MTND2P12,
MPZL3, STAP2, FAM161A, HMGB1P39, RIOK1, AC005154.7, MAGEA10, UQCC4, ZSCAN22, RP11-318C24.1, CTRC, SAFB2, ARID5A, BIK, MS4A2, BCL11B, FANCD2OS, ZNF620, CWC25, FAM153CP, RP11-325O24.5, PBX4, KRT8P30, CFAP45, RPL34P6,
ZSCAN10, KCNC2, DCP1A, RP11-515E23.1, AC012454.4, AFG3L1P, WNT10A, RPS7P6, APOBEC3G, HOXD9, TGIF2, NFKBIE, ZSWIM7, FRMPD1, EZR, ARHGAP8, RPL12P47, SLC25A44, CCDC62, ASZ1, TNFSF13, LIN28B, ZNF157, AC098614.1, EREG,
RP5-1052M9.1, CALM1P1, RPL23AP89, BATF, ARL11, FASLG, TRBC2, SLC39A5, RP11-67P15.1, AL355480.4, MIA, RRN3P3, AC093106.6, RPL11P5, TOE1, ATP1A4, P2RY10, CTD-2218G20.1, RPL23AP77, AC093826.1, CYTH1, AC093142.2, RP11-804M7.1, H3P44, EXO5,
HSH2D, RP11-377K22.2, AC073610.5, WASHC2EP, RPL23AP69, RP9, RP5-1106E3.1, RP11-473P24.2, COQ10A, RP11-346C16.4, NLRP12, CD247, NEU4, RP11-553E24.1, RPL17P2, CXCR6, CALM1P2, CD2, SRRD, RP3-507I15.1, RP11-389O22.4, MAST1, RPL23AP38, RNF19B, RASL10A,
RPL34P18, FAUP2, UGT2B4, RPS20P1, SUN3, RPL6P27, CNBD2, RP11-388B24.4, RP1-249H1.3, DZANK1, RP11-10F11.4, EPHA1, AL645728.1, NFKB1, HMGN2P10, RPS20P21, CCDC157, RP11-302F12.4, AC098831.4, ELOCP29, RP11-269C4.1, SRSF5, TINCR, AL049758.2, RP11-283C24.2,
SNRPFP1, RP11-402P6.3, RP11-402P6.4, ARL6IP1P2, RP11-19G24.2, RPS27P25, RPL23AP19, RHEX, ANKRD39, CMTM8, RP1-273G13.2, RP11-69L16.5, AC090602.2, TMEM105, FAM178B, ARGLU1, RP11-383G6.4, ZCCHC8, RP4-814D15.2, SRRM1P3, RPS27P22, PIK3R6, RP5-1174J21.1, FBXW10, WFDC8,
PAEP, RP11-208P4.1, SH2D2A, EXD1, LINC03040, RUNX3, GZMK, ELOBP2, SLA2, ATP5MKP1, RPS20P24, IZUMO2, RPL34P1, RPL23AP73, RP11-115A15.2, MYL10, RP11-416H1.1, IL10, RP5-882O7.1, UBE2L5, RPL18AP15, RPL37P25, AC145141.1, RP13-198D9.4, LAG3,
CIR1P1, TERB1, CD96, NELFA, CCDC163, NCF1C, FAM221B, PRSS40A, SRSF2, AC079922.2, SAYSD1, XPA, RP11-332E4.1, CABP4, GNG4, HIC2, TMPRSS3, AC009413.2, CTD-2186M15.1, ICOS, RP11-486A14.1, PTMAP8, RPS15AP17, RP4-654H19.2, GZMA,
ARHGAP45, IGHVII-23-1, RPS15AP18, AC002075.4, RP5-1099D15.1, RP11-345J4.6, AC007383.6, C9orf78, AL049794.1, AP001052.1, AC079741.2, RP11-339A11.1, CTD-2568A17.1, ATP1B4, RP11-218F4.2, LYSMD2, TNIP3, CTD-3193K9.1, ELOCP2, AC019129.1, SAP18P2, RPL34P34, NDUFB9P2, SMIM35, RPS27P14,
NBPF17P, MKRN9P, RPL31P50, RP3-476K8.4, ZNF830, AC009362.2, FAM133CP, CORO1A, RP11-6C10.1, IGHVII-44-3, SPMIP11, RP11-174N3.4, RP11-156G14.6, AC004953.1, RPL31P28, RP5-875O13.6, CREM, CSKMT, SLC5A5, CDH7, HAMP, RPS20P10, CRY1, EEF1DP6, RPL30P11,
RP11-20O24.1, AC025750.5, BNIP3P28, RP11-75L1.2, COX7A2P2, MORF4L1P5, RP11-416L21.1, RPL37P15, RP11-325E5.4, AC111200.2, RP11-302F12.1, AC092933.4, BCLAF1P1, DBIP1, RP1-232L24.1, RPL30P5, RP11-449H3.3, EEF1DP2, CHMP4BP1, RP11-1079K10.1, RP11-445N18.3, STX11, RP11-347C18.1, ZNF230, AL354828.1

Transcription factor: AKAP8 (A-kinase anchoring protein 8)
